Disease: primary ciliary dyskinesia 52
Species: Homo sapiens
Database: Rat Genome Database disease ontology annotations
Description: A primary ciliary dyskinesia characterized by laterality defects and mild respiratory symptoms due to subtle ciliary beating defects that has material basis in homozygous or compound heterozygous mutation in the DAW1 gene on chromosome 2q36.
Identifier: DOID:0070765
Synonyms: CILD52; DAW1-related disorder; primary ciliary dyskinesia 52, with or without situs invertus
Parent terms: is a autosomal recessive disease; is a primary ciliary dyskinesia
Evidence codes: IAGP association of genotype and phenotype

Genes annotated directly (1):
- DAW1 (dynein assembly factor with WD repeats 1): IAGP from ClinVar; IAGP from OMIM; IAGP from ClinVar PMID:25741868
